PPP2R1B (Homo sapiens): relations recorded in curated interaction databases

PPP2R1B interacts with ACADM (BioGRID) [PMID 26344197]; AKAP9 (HPRD) [PMID 10358086]; ANXA5 (IntAct/BioGRID/HPRD) [PMID 17540176]; ARL2 (HPRD) [PMID 12912990]; ARPC1A (BioGRID) [PMID 22863883]; ARPC5 (BioGRID) [PMID 22863883]; BAD (IntAct/BioGRID) [PMID 31980649]; BHLHE40 (IntAct) [PMID 23555304]; BHLHE41 (BioGRID) [PMID 23555304]; BSG (HPRD) [PMID 17540176]; C1orf21 (BioGRID) [PMID 33961781]; CAV1 (BioGRID) [PMID 14645548]; CCDC9 (BioGRID) [PMID 33961781]; CDCA4 (IntAct/BioGRID) [PMID 28514442, 33961781]; CDK1 (IntAct/BioGRID/HPRD) [PMID 17540176]; CDK4 (IntAct/BioGRID/HPRD) [PMID 17540176]; CEP19 (BioGRID) [PMID 33961781]; CEP43 (IntAct/BioGRID) [PMID 17540176, 33961781]; CFTR (IntAct/BioGRID/HPRD) [PMID 15936019, 17110338, 26618866]; CIAO2A (BioGRID) [PMID 33961781]; CLOCK (BioGRID) [PMID 23555304]; CLTC (BioGRID) [PMID 26344197]; COP1 (BioGRID) [PMID 33961781]; CRY1 (BioGRID) [PMID 23555304, 25756610]; CRY2 (BioGRID) [PMID 23555304].
PPP2R1B interacts with CSNK2B (IntAct/BioGRID) [PMID 23555304]; CTTNBP2 (IntAct) [PMID 18782753]; CTTNBP2NL (IntAct/BioGRID) [PMID 18782753]; DAPK1 (IntAct/BioGRID) [PMID 21172653]; DCAF1 (BioGRID) [PMID 26281983]; DCLK1 (IntAct/BioGRID) [PMID 32707033]; DELEC1 (BioGRID) [PMID 23555304]; DNAAF5 (BioGRID) [PMID 22863883]; DNAJB6 (IntAct) [PMID 32814053]; DOCK5 (IntAct) [PMID 19156129]; DYNLL1 (BioGRID) [PMID 35271311]; DYNLL2 (BioGRID) [PMID 35271311]; EEF2 (IntAct/BioGRID/HPRD) [PMID 17540176]; EGFR (BioGRID) [PMID 23956138]; EGLN3 (BioGRID) [PMID 26972000]; EP400 (BioGRID) [PMID 29028833]; ESPL1 (IntAct) [PMID 24781523]; FAM43A (IntAct/BioGRID) [PMID 26186194, 28514442, 33961781]; FBXW11 (BioGRID) [PMID 23555304]; FBXW4 (BioGRID) [PMID 23658844]; FGFR1 (BioGRID) [PMID 17540176]; FGFR1OP2 (IntAct/BioGRID) [PMID 26496610]; FKBP5 (BioGRID) [PMID 35271311]; FOXD4 (IntAct/BioGRID) [PMID 28514442, 33961781]; FOXD4L6 (BioGRID) [PMID 33961781].
PPP2R1B interacts with FOXO3 (BioGRID) [PMID 26280018]; FOXS1 (IntAct/BioGRID) [PMID 26186194, 28514442, 33961781]; GPR45 (BioGRID) [PMID 33961781]; GRIN2A (BioGRID) [PMID 33961781]; HDAC1 (IntAct/BioGRID/HPRD) [PMID 17540176]; HNRNPL (BioGRID) [PMID 28611215]; HSPA1A (HPRD) [PMID 16306228]; HSPA1B (HPRD) [PMID 16306228]; HSPA8 (BioGRID) [PMID 32687490]; HSPD1 (IntAct/HPRD) [PMID 17540176]; IER2 (IntAct/BioGRID) [PMID 26186194, 28514442, 33961781]; IGFBP5 (BioGRID) [PMID 33961781]; IKBKG (BioGRID) [PMID 24109239]; INTS1 (BioGRID) [PMID 20133760]; INTS3 (BioGRID) [PMID 20133760]; INTS5 (BioGRID) [PMID 20133760]; INTS6 (BioGRID) [PMID 20133760, 34004147]; JAK2 (BioGRID/HPRD) [PMID 11440634]; KLF11 (IntAct) [PMID 32814053]; MAP3K3 (IntAct) [PMID 14743216]; MARCHF1 (BioGRID) [PMID 17540176]; MAST1 (IntAct/BioGRID) [PMID 32707033]; MAX (BIND/BioGRID) [PMID 12808131, 29028833]; MCM3 (IntAct/BioGRID/HPRD) [PMID 17540176]; MOB4 (IntAct/BioGRID) [PMID 18782753].
PPP2R1B interacts with MYC (BIND) [PMID 12808131]; NCAPD3 (IntAct/BioGRID) [PMID 28514442]; NCBP1 (IntAct/BioGRID) [PMID 26496610]; NOD1 (HPRD) [PMID 17540176]; NPAS1 (BioGRID) [PMID 33961781]; NPSR1 (BioGRID) [PMID 33961781]; NUP62 (IntAct/DIP) [PMID 25435324]; OGT (BioGRID) [PMID 32994395]; P2RY6 (IntAct/BioGRID) [PMID 30833792]; PABIR1 (BioGRID) [PMID 33961781]; PARK7 (IntAct/BioGRID/HPRD) [PMID 17540176]; PDCD10 (IntAct/BioGRID) [PMID 18782753]; PDCD4 (BioGRID) [PMID 26344197]; PER2 (IntAct) [PMID 23555304]; PIK3CA (IntAct) [PMID 34591642]; PKN3 (IntAct/BioGRID) [PMID 32707033]; POLA1 (BioGRID) [PMID 11259605]; POLR2E (BioGRID) [PMID 35271311]; POLR2F (BioGRID) [PMID 35271311]; POLR2K (BioGRID) [PMID 35271311]; PPP2CA (BIND/IntAct/BioGRID/HPRD) [PMID 8392071, 11313937, 12370081, 16306228, 17540176, 18715871 and 8 more]; PPP2CB (IntAct/BioGRID) [PMID 12370081, 19156129, 26186194, 26344197, 26496610, 28514442 and 2 more]; PPP2R1A (IntAct/BioGRID) [PMID 1706474, 17540176, 18782753, 23443559, 26344197, 26496610 and 2 more]; PPP2R2A (IntAct/BioGRID/HPRD) [PMID 1328247, 12370081, 16306228, 17540176, 19156129, 22939629 and 3 more]; PPP2R2B (IntAct/BioGRID/HPRD) [PMID 12912990, 19156129, 28330616, 33961781].
PPP2R1B interacts with PPP2R2C (IntAct/BioGRID/HPRD) [PMID 12912990, 18782753, 19156129, 26186194, 28330616, 28514442 and 1 more]; PPP2R2D (IntAct/BioGRID) [PMID 19156129, 28330616, 28514442, 33961781]; PPP2R3A (IntAct/BioGRID) [PMID 8392071, 28514442, 33961781]; PPP2R3B (BioGRID) [PMID 12370081]; PPP2R5A (IntAct/BioGRID) [PMID 8703017, 12370081, 17540176, 18782753, 33961781]; PPP2R5B (BioGRID) [PMID 8703017, 33961781]; PPP2R5C (IntAct/BioGRID/HPRD) [PMID 8703017, 11929880, 16456541, 17540176, 26344197]; PPP2R5D (IntAct/BioGRID/HPRD) [PMID 8703017, 16541025, 17540176, 22939629, 23555304, 26344197 and 1 more]; PPP2R5E (IntAct/BioGRID/HPRD) [PMID 8703017, 17540176, 23555304, 26344197]; PPP4C (BioGRID) [PMID 33961781]; PPP4R1 (IntAct/BioGRID) [PMID 26496610]; PRC1 (BioGRID) [PMID 31586073]; PRDX1 (IntAct/BioGRID/HPRD) [PMID 17540176]; PRDX2 (IntAct/BioGRID/HPRD) [PMID 17540176]; PRKAA1 (BioGRID) [PMID 16306228]; PRR14 (IntAct/BioGRID) [PMID 28514442, 33961781]; PSKH2 (IntAct/BioGRID) [PMID 32707033]; PTPDC1 (IntAct/BioGRID) [PMID 27432908, 28514442, 28675297, 33961781]; RAB11A (IntAct/BioGRID/HPRD) [PMID 17540176]; RAB18 (IntAct/BioGRID/HPRD) [PMID 17540176]; RAB7A (IntAct/BioGRID/HPRD) [PMID 17540176]; RALA (IntAct/BioGRID/HPRD) [PMID 17540176]; RECQL4 (BioGRID) [PMID 29229926]; RELA (HPRD) [PMID 11591705]; RORC (IntAct/BioGRID) [PMID 23555304].
PPP2R1B interacts with RPN1 (BioGRID) [PMID 26344197]; RUFY1 (BioGRID) [PMID 36282215]; SERTAD1 (BioGRID) [PMID 33961781]; SERTAD2 (BioGRID) [PMID 33961781]; SERTAD4 (IntAct/BioGRID) [PMID 26186194, 28514442, 33961781]; SET (HPRD) [PMID 9353299]; SGO1 (BioGRID/HPRD) [PMID 16541024, 33961781]; SGO2 (IntAct/BioGRID/HPRD) [PMID 16541025, 26186194, 28514442]; SIK2 (IntAct/HPRD) [PMID 16306228]; SIKE1 (IntAct/BioGRID) [PMID 18782753, 26496610]; SIRT6 (BioGRID) [PMID 34244565]; SLC25A3 (BioGRID) [PMID 26344197]; SLMAP (IntAct/BioGRID) [PMID 24366813]; SNCA (BioGRID) [PMID 36634849]; SNW1 (IntAct/BioGRID) [PMID 20467437]; SSRP1 (BioGRID) [PMID 35271311]; STAT3 (BioGRID) [PMID 17540176]; STK24 (IntAct/BioGRID) [PMID 18782753, 23455922, 32707033]; STK25 (IntAct/BioGRID) [PMID 18782753, 23455922, 32707033]; STK26 (BioGRID) [PMID 35271311]; STRIP1 (IntAct) [PMID 18782753]; STRN (IntAct/BioGRID/HPRD) [PMID 17540176, 18782753, 24366813, 26496610, 33961781]; STRN3 (IntAct/BioGRID/HPRD) [PMID 17540176, 18782753, 24366813, 26496610, 33961781]; STRN4 (IntAct) [PMID 18782753]; SUPT5H (BioGRID) [PMID 35271311].
PPP2R1B interacts with SYK (IntAct/BioGRID) [PMID 32707033]; TAF1 (BIND) [PMID 12808131]; TAFA3 (IntAct/BioGRID) [PMID 28514442, 33961781]; TBCCD1 (IntAct/BioGRID) [PMID 28514442, 33961781]; TBCD (HPRD) [PMID 12912990]; TFPT (BioGRID) [PMID 33961781]; TNFAIP3 (BioGRID) [PMID 19615732]; TNIP3 (IntAct) [PMID 19615732]; TOP1 (BioGRID) [PMID 35271311]; TRAF3IP3 (IntAct/BioGRID) [PMID 18782753, 28514442, 33961781]; TRIM14 (BioGRID) [PMID 29053956]; TRIM25 (BioGRID) [PMID 29117863]; TRIM35 (IntAct/BioGRID) [PMID 28514442, 33961781]; TRIM67 (BioGRID) [PMID 36215168]; ULK2 (IntAct) [PMID 20562859]; UNC5B (BioGRID) [PMID 21172653]; USP11 (BioGRID) [PMID 33567341]; USP53 (IntAct/BioGRID) [PMID 19615732]; VCP (HPRD) [PMID 16306228]; WNT3A (IntAct/BioGRID) [PMID 26186194, 28514442, 33961781]; ZNF114 (IntAct/BioGRID) [PMID 26186194, 28514442, 33961781]; ZNF219 (IntAct/BioGRID) [PMID 26186194, 28514442, 33961781]; ZNF331 (IntAct/BioGRID) [PMID 28514442, 33961781]; ZNF445 (BioGRID) [PMID 24981860]; ZNF550 (IntAct/BioGRID) [PMID 28514442, 33961781].
PPP2R1B interacts with ZNF785 (IntAct/BioGRID) [PMID 28514442]; ZRANB1 (IntAct/BioGRID) [PMID 19615732].
PPP2R1B is in a complex with EIF4A1 (CORUM) [PMID 15761952]; PPME1 (CORUM) [PMID 15761952]; PPP2CA (CORUM) [PMID 15761952]; PPP2R1A (CORUM) [PMID 15761952].